Disease: primary ciliary dyskinesia 10
Species: Mus musculus
Database: Alliance of Genome Resources disease annotations
Description: A primary ciliary dyskinesia that is characterized by outer and inner dynein arm absence, chronic otitis media, sinusitis, recurrent pneumonia and variable occurrence of situs inversus and has material basis in homozygous mutation in the KTU gene on chromosome 14q21.
Identifier: DOID:0110612
Synonyms: CILD10; DNAAF2-RELATED CONDITION; primary ciliary dyskinesia 10, with or without situs inversus
Parent terms: is a primary ciliary dyskinesia
Evidence codes: IEA electronic annotation; TAS traceable author statement

Associated genes (1):
- Dnaaf2 (dynein, axonemal assembly factor 2): implicated, TAS (Dnaaf2<tm1.1(KOMP)Vlcg>) PMID:31107948; TAS (Dnaaf2<tm1.1Mkis>) PMID:23525783 | implicated via orthology, IEA based on DNAAF2 (Hsa)
